Organism: Mus musculus
Source: Gene Ontology annotations
Aspect: molecular function
Evidence codes: IBA biological aspect of ancestor; IEA electronic annotation

Genes annotated directly (2):
- Nol9 (nucleolar protein 9): enables, IEA; IBA
- Clp1 (CLP1, cleavage and polyadenylation factor I subunit): enables, IEA; IBA

Further genes annotated to more specific terms (2):
N4bp2, Pnkp

GO term: polynucleotide 5'-hydroxyl-kinase activity
Catalysis of the reaction: NTP + 5'-dephosphopolynucleotide = NDP + 5'-phosphopolynucleotide. The polynucleotide may be DNA or RNA.
Identifier: GO:0051731
Synonyms: 5'-dephosphopolynucleotide kinase activity; 5'-hydroxyl polynucleotide kinase activity; polynucleotide 5'-hydroxy-kinase activity; polynucleotide 5'-hydroxyl kinase (phosphorylating) activity
Parent terms: is a phosphotransferase activity, alcohol group as acceptor; is a nucleobase-containing compound kinase activity
Child terms with annotated genes: ATP-dependent polynucleotide 5'-hydroxyl-kinase activity (4)
